mitotic sister chromatid cohesion
Homo sapiens, Harmonizome dataset GO Biological Process Annotations 2015

The cell cycle process in which the sister chromatids of a replicated chromosome are joined along the entire length of the chromosome, from their formation in S phase through metaphase during a mitotic cell cycle. This cohesion cycle is critical for high fidelity chromosome transmission. (Gene Ontology, GO_0007064)

Link: http://amigo.geneontology.org/amigo/term/GO:0007064
Set type: biological process

Genes (9):
- CDCA5 (cell division cycle associated 5)
- HASPIN (histone H3 associated protein kinase)
- NAA50 (N-alpha-acetyltransferase 50, NatE catalytic subunit)
- NIPBL (NIPBL cohesin loading factor)
- PDS5A (PDS5 cohesin associated factor A)
- PDS5B (PDS5 cohesin associated factor B)
- POGZ (pogo transposable element derived with ZNF domain)
- SMC1A (structural maintenance of chromosomes 1A)
- SMC3 (structural maintenance of chromosomes 3)
